# increased mitochondrial fission

Organism: Schizosaccharomyces pombe
Source: PomBase single-locus phenotype annotations

A cellular process phenotype observed in the vegetative growth phase of the life cycle in which mitochondrial fission, the division of a mitochondrion into two or more separate compartments, occurs to a greater extent than normal.

Genes whose perturbation gives this phenotype (3):
- tea2 (kinesin family plus-end directed microtubule motor Tea2): tea2delta (deletion, microscopy) PMID:30602572
- yta4 (ATPase Msp1): yta4delta (deletion, microscopy) PMID:37590302
- cyr1 (adenylate cyclase): cyr1delta (deletion, reporter gene assay) PMID:31562247

Identifier: FYPO:0007197
Synonyms: increased frequency of mitochondrial fission; increased mitochondrial division; increased mitochondrial fission during vegetative growth
Parent terms: is a abnormal mitochondrial fission
